Organism: Homo sapiens
Source: Enrichr library DisGeNET
Set type: genes associated with a disease
Resource: https://www.disgenet.org

Genes (9):
RAG1, NOX4, ANXA4, MIR874, MBL2, SIRT1, APOH, PTX3, IL17A

Set: Gastrointestinal tract vascular insufficiency
